Organism: Homo sapiens
Source: Harmonizome dataset DisGeNET Gene-Disease Associations
Set type: disease
Association: gene-disease associations curated from genetic association studies
Measurement: genetic association by data aggregation from genome-wide association and other genetic association studies

Genes (6):
PLG, MARCHF8, SLC37A1, MYLIP, CFH, MLXIP

Gene set: Tick-Borne Relapsing Fever
A relapsing fever that is characterized by relapsing or recurring episodes of fever, has_material basis_in Borrelia hermsii, has_material basis_in Borrelia parkeri or has_material basis_in Borrelia duttoni, which are transmitted_by soft ticks (Ornithodoros parkeri and Ornithodoros hermsii). The infection has_symptom tachypnea, has_symptom tachycardia, has_symptom hepatosplenomegaly and has_symptom lymphadenopathy. (Human Disease Ontology, DOID_13036)
Link: https://www.disgenet.org/browser/0/1/0/C0035022
